Organism: Macaca mulatta
Source: Gene Ontology annotations
Aspect: biological process
Evidence codes: IBA biological aspect of ancestor; IEA electronic annotation; ISS sequence or structural similarity

Genes annotated directly (3):
- APOC1 (apolipoprotein C1): involved in, IEA
- APOC2 (apolipoprotein C2): involved in, IBA
- APOE (apolipoprotein E): involved in, IEA; ISS

GO term: chylomicron remnant clearance
The process in which a chylomicron remnant is removed from the blood via receptor-mediated endocytosis into liver cells and its constituent parts degraded.
Identifier: GO:0034382
Parent terms: is a triglyceride-rich lipoprotein particle clearance
